GOBP_REGULATION_OF_NON_MOTILE_CILIUM_ASSEMBLY
Mus musculus, MSigDB 2026.2.Mm, GO biological process

regulation of non-motile cilium assembly

Exact source: GO:1902855

Members (16):
- Htt (huntingtin)
- Mak (male germ cell-associated kinase)
- Hap1 (huntingtin-associated protein 1)
- Rp1 (retinitis pigmentosa 1 (human))
- Ttbk2 (tau tubulin kinase 2)
- Dnm2 (dynamin 2)
- Cep135 (centrosomal protein 135)
- Wrap73 (WD repeat containing, antisense to Trp73)
- Atmin (ATM interactor)
- Cpap (centrosome assembly and centriole elongation protein)
- Bbs4 (Bardet-Biedl syndrome 4)
- Septin9 (septin 9)
- Tmem67 (transmembrane protein 67)
- Pqbp1 (polyglutamine binding protein 1)
- Dynll1 (dynein light chain LC8-type 1)
- Mir129-2 (microRNA 129-2)
